Organism: Xenopus laevis
Source: Gene Ontology annotations
Aspect: biological process
Evidence codes: IEA electronic annotation; ISS sequence or structural similarity

Genes annotated directly (3):
- foxk2.L (forkhead box K2 L homeolog): acts upstream of or within, ISS
- mtor.L (mechanistic target of rapamycin kinase L homeolog): acts upstream of or within, IEA
- cptp.L (ceramide-1-phosphate transfer protein L homeolog): acts upstream of or within, ISS

Further genes annotated to more specific terms (1):
- ctsa.L (cathepsin A L homeolog)

GO term: negative regulation of autophagy
Any process that stops, prevents, or reduces the frequency, rate or extent of autophagy. Autophagy is the process in which cells digest parts of their own cytoplasm.
Identifier: GO:0010507
Parent terms: is a negative regulation of catabolic process; is a regulation of autophagy
Regulates: negatively regulates autophagy
Child terms with annotated genes: negative regulation of chaperone-mediated autophagy (1)
